presynaptic membrane assembly (GO:0097105)
Rattus norvegicus, miEAA, GO Annotations indirect mature

microRNAs (9):
rno-miR-21-5p, rno-miR-144-3p, rno-miR-26b-5p, rno-miR-212-3p, rno-miR-132-3p, rno-miR-26a-5p, rno-miR-21-3p, rno-miR-351-5p, rno-miR-216a-5p
